GO term: folic acid-containing compound metabolic process
Species: Xenopus tropicalis
Database: Gene Ontology annotations
Description: The chemical reactions and pathways involving a folic acid-containing compound, i.e. any of a group of heterocyclic compounds based on the pteroic acid skeleton conjugated with one or more L-glutamic acid or L-glutamate units.
Identifier: GO:0006760
Synonyms: folate and derivative metabolic process; folate and derivative metabolism; folate-containing compound metabolic process; folate-containing compound metabolism; folic acid and derivative metabolic process; folic acid and derivative metabolism
Parent terms: is a modified amino acid metabolic process; is a pteridine-containing compound metabolic process
Child terms with annotated genes: folic acid-containing compound biosynthetic process (12); folic acid-containing compound catabolic process (3); dihydrofolate metabolic process (1); tetrahydrofolate metabolic process (15); folic acid metabolic process (2); tetrahydrofolylpolyglutamate metabolic process (3)
Aspect: biological process
Evidence codes: IEA electronic annotation

Genes annotated directly (2):
- mthfd2 (methylenetetrahydrofolate dehydrogenase (NADP+ dependent) 2, methenyltetrahydrofolate cyclohydrolase): acts upstream of or within, IEA
- mthfd2l (methylenetetrahydrofolate dehydrogenase (NADP+ dependent) 2 like): acts upstream of or within, IEA

Further genes annotated to more specific terms (16):
crb2, LOC100486206, dhfr, shmt1, aldh1l2, mthfd1l, mtr, mthfd1, ggh, fpgs, aldh1l1, mthfr, aasdhppt, mthfs, gch1, shmt2
